Organism: Drosophila melanogaster
Source: FlyEnrichr library GO Biological Process 2018
Set type: genes annotated to a Gene Ontology biological process

Genes (84):
- Rab40 (Rab40)
- Rab10 (Rab10)
- Rab2 (Rab2)
- RhoGAP68F (Rho GTPase activating protein at 68F)
- Rab5 (Rab5)
- PlexA (Plexin A)
- Rab9Fb (Rab at 9Fb)
- RhoBTB (Rho-related BTB domain containing)
- cta (concertina)
- RacGAP84C (Rac GTPase activating protein at 84C)
- RasGAP1 (Ras GTPase activating protein 1)
- Graf (GTPase regulator associated with FAK)
- Rab27 (Rab27)
- Rab9D (Rab at 9D)
- Rac1 (Rac1)
- RhoGDI (RhoGDI)
- Rab9Db (Rab at 9Db)
- Cdep (Chondrocyte-derived ezrin-like domain containing protein)
- ksr (kinase suppressor of ras)
- Rab18 (Rab18)
- Rab1 (Rab1)
- Arf1 (ADP ribosylation factor 1)
- Rho1 (Rho1)
- RabX6 (RabX6)
- CRMP (Collapsin Response Mediator Protein)
- Rab35 (Rab35)
- Rok (Rho kinase)
- RhoGAP19D (Rho GTPase activating protein at 19D)
- Pak (p21-activated kinase)
- Rab11 (Rab11)
- aru (arouser)
- RhoGAPp190 (Rho GTPase activating protein p190)
- Rab19 (Rab19)
- RabX2 (RabX2)
- Rap1 (Rap1 GTPase)
- drk (downstream of receptor kinase)
- phyl (phyllopod)
- CG6607 (uncharacterized protein)
- Rab23 (Rab23)
- Rala (Ras-like protein A)
- Rab3 (Rab3)
- cno (canoe)
- Rab7 (Rab7)
- Rab30 (Rab30)
- tum (tumbleweed)
- pnt (pointed)
- Mtl (Mig-2-like)
- Rab9Fa (Rab at 9Fa)
- Rab9 (Rab9)
- Rab8 (Rab8)
- Rab9E (Rab at 9E)
- Ras85D (Ras oncogene at 85D)
- Rab21 (Rab21)
- cnk (connector enhancer of ksr)
- C3G (C3G guanyl-nucleotide exchange factor)
- Lrr47 (Leucine-rich repeat 47)
- Rab4 (Rab4)
- CG4789 (uncharacterized protein)
- Pak3 (Pak3)
- Nf1 (Neurofibromin 1)
- Cdc42 (Cell division cycle 42)
- rin (rasputin)
- Miro (Mitochondrial Rho)
- RhoL (Rho-like)
- mbt (mushroom bodies tiny)
- RhoGAP100F (Rho GTPase activating protein at 100F)
- RabX4 (RabX4)
- cv-c (crossveinless c)
- RhoGAP71E (Rho GTPase activating protein at 71E)
- Rac2 (Rac2)
- Rab32 (Rab32)
- RabX1 (RabX1)
- Plzf (Promyelocytic leukemia zinc finger)
- Raf (Raf oncogene)
- Rab39 (Rab39)
- Rab6 (Rab6)
- Rab14 (Rab14)
- PTP-ER (Protein tyrosine phosphatase-ERK/Enhancer of Ras1)
- Rab26 (Rab26)
- Rap2l (Ras-associated protein 2-like)
- Ras64B (Ras oncogene at 64B)
- RhoU (RhoU)
- CG15399 (uncharacterized protein)
- RabX5 (RabX5)

Gene set: Ras protein signal transduction (GO:0007265)
